Set: 15505275-SuppTable4
Species: Homo sapiens
Database: Enrichr library GeneSigDB
Study: PMID:15505275
Set type: gene signatures transcribed from tables of published papers
Resource: https://pubmed.ncbi.nlm.nih.gov/22110038/

Genes (105):
MYRIP, KIAA0753, EEF1A1P6, SERPINH1, TPM1, FERMT2, CELSR2, MPZL2, HES2, SERPINE1, PRKY, FMOD, EMP3, CYP2J2, SBSPON, TMEM187, AC012085.1, DTNB, STXBP1, TOP3A, MFAP4, MTFR1, CNOT4, C6, GPD2,
RNH1, TMEM131L, PALLD, MLLT11, MYBL1, COX7A2, RP11-451M19.3, ITGB5, ZCCHC24, CXCL12, HEG1, RPL28, EIF4G2, AC093799.2, COL3A1, LIFR, CFDP1, COL6A2, ASMTL, AC009413.2, EBAG9, TLE2, AC115617.2, ACTA2, THBS2,
EIF1, CIRBP, EEF2, NAP1L3, VPS13A, FN1, PAM, SLC2A3, MYB, TCF12, PMP22, SARS1, ARL6IP1, LY75, SLC25A3, SPARC, KLK7, RPP14, PRKAR2B, GGT1, ERBB3, TSPAN4, E2F2, RPS15AP1, ZEB1,
PAFAH2, VEGFC, EIF3FP3, CAVIN1, NFE2, LGALS1, TNK1, ALDH3B2, TBL2, DDR2, DEFB1, CCN2, COL16A1, NPR3, PXDC1, DDX11, BACH1, ZNF710, SHC1, PDGFRB, UBR4, AGPAT2, TIAL1, ANXA5, CAV1,
VIM, POLA1, RPL27, RP11-447H19.1, PGM1
